intraciliary transport particle A
Gallus gallus, Gene Ontology annotations

The smaller subcomplex of the intraciliary transport particle; characterized complexes have molecular weights of 710-760 kDa.

Identifier: GO:0030991
Synonyms: intraflagellar transport complex A; intraflagellar transport particle A
Parent terms: is a protein-containing complex; part of intraciliary transport particle
Aspect: cellular component
Evidence codes: IBA biological aspect of ancestor; IEA electronic annotation

Genes annotated directly (1):
- IFT43 (intraflagellar transport 43): part of, IEA; IBA

Genes annotated directly: part of, IEA (12):
IFT74 IFT81 TRAF3IP1 IFT46 IFT22 IFT57 HSPB11 IFT20 IFT27 IFT172 IFT88 IFT52

Genes annotated directly: part of, IBA; IEA (4):
TTC21B, WDR35, IFT122, IFT140
